GO term: urease activity
Species: Arabidopsis thaliana
Database: Gene Ontology annotations
Description: Catalysis of the reaction: urea + 2 H2O + H+ = hydrogencarbonate + 2 NH4+.
Identifier: GO:0009039
Parent terms: is a hydrolase activity, acting on carbon-nitrogen (but not peptide) bonds, in linear amides
Aspect: molecular function
Evidence codes: IBA biological aspect of ancestor; IDA direct assay; IEA electronic annotation; IMP mutant phenotype

Genes annotated directly (1):
- URE (urease): enables, IDA PMID:16244137; IMP PMID:23940254; IEA; IBA
